His-Purkinje system cell differentiation
Canis lupus familiaris, Gene Ontology annotations

The process in which a relatively unspecialized cell acquires the specialized structural and/or functional features of a cell of the His-Purkinje system. These cells form the fibers regulate cardiac muscle contraction in the ventricles.

Identifier: GO:0060932
Parent terms: is a cardiac muscle cell differentiation; part of His-Purkinje system development
Child terms with annotated genes: atrioventricular bundle cell differentiation (2)
Aspect: biological process
Evidence codes: IEA electronic annotation

Genes annotated directly (1):
- IRX3 (iroquois homeobox 3): involved in, IEA

Further genes annotated to more specific terms (1):
- TBX5 (T-box transcription factor 5)
